Organism: Saccharomyces cerevisiae S288C
Source: Saccharomyces Genome Database phenotype annotations

Genes whose perturbation gives this phenotype (1):
- COB (cytochrome b): unspecified, classical genetics PMID:23019377

Phenotype: resistance to chemicals: increased (ELQ-271)
Parent terms: is a resistance to chemicals: increased
